# hemochromatosis type 5

Organism: Xenopus laevis
Source: Alliance of Genome Resources disease annotations
Evidence codes: IEA electronic annotation

A hemochromatosis that has material basis in heterozygous mutation in the FTH1 gene on chromosome 11q12.

Associated genes (2):
- fth1.L (ferritin, heavy polypeptide 1, gene 1 L homeolog): implicated via orthology, IEA based on FTH1 (Hsa)
- fth1.S (ferritin, heavy polypeptide 1, gene 1 S homeolog): implicated via orthology, IEA based on FTH1 (Hsa)

Identifier: DOID:0111031
Synonyms: FTH1-associated iron overload; FTH1-related iron overload; HEREDITARY HEMOCHROMATOSIS TYPE 5; HFE5; iron overload, autosomal dominant
Parent terms: is a hemochromatosis
